GO term: glycosaminoglycan binding
Species: Xenopus laevis
Database: Gene Ontology annotations
Description: Binding to a glycan (polysaccharide) containing a substantial proportion of aminomonosaccharide residues.
Identifier: GO:0005539
Parent terms: is a carbohydrate derivative binding
Child terms with annotated genes: heparin binding (22); chondroitin sulfate binding (2); peptidoglycan binding (1)
Aspect: molecular function
Evidence codes: ISS sequence or structural similarity

Genes annotated directly (1):
- ndnf.L (neuron-derived neurotrophic factor L homeolog): enables, ISS

Further genes annotated to more specific terms (22):
- aplp1.L (amyloid beta precursor like protein 1 L homeolog)
- aplp1.S (amyloid beta precursor like protein 1 S homeolog)
- aplp2.L (amyloid beta (A4) precursor-like protein 2 L homeolog)
- aplp2.S (amyloid beta (A4) precursor-like protein 2 S homeolog)
- app.L (amyloid beta precursor protein L homeolog)
- app.S (amyloid beta precursor protein S homeolog)
- chrd.S (chordin, gene 1 S homeolog)
- fgf1.L (fibroblast growth factor 1 L homeolog)
- lipi.L (lipase, member I L homeolog)
- lipi.S (lipase, member I S homeolog)
- lpl.S (lipoprotein lipase S homeolog)
- lrpap1.L (LDL receptor related protein associated protein 1 L homeolog)
- mdk.L (midkine L homeolog)
- mdk.S (midkine S homeolog)
- pglyrp1.S (peptidoglycan recognition protein 1 S homeolog)
- ptn.L (pleiotrophin L homeolog)
- ptn.S (pleiotrophin S homeolog)
- thbs3.L (thrombospondin 3 L homeolog)
- thbs3.S (thrombospondin 3 S homeolog)
- vegfa.L (vascular endothelial growth factor A L homeolog)
- vegfa.S (vascular endothelial growth factor A S homeolog)
- vegfb.L (vascular endothelial growth factor B L homeolog)
